Organism: Homo sapiens
Source: Probes & Drugs

Targets (4):
- BLANDM-1: biochemical pActivity 5.89
- LTF (lactotransferrin): inhibitor
- TDP1 (tyrosyl-DNA phosphodiesterase 1): biochemical pActivity 4.45
- TSHR (thyroid stimulating hormone receptor): biochemical pActivity 6.0

Compound: NITRILOTRIACETIC ACID
